Transcription factor: ZNF558 (zinc finger protein 558)
Species: Homo sapiens
Database: ChEA3 tissue library, colon
Content: genes co-expressed with the factor in samples of this tissue

Co-expressed genes (300):
ZNF557, ZNF555, POLR3A, FBXL18, FER, MPLKIP, TBC1D24, THAP6, SPATA33, ZSCAN5A, KLHL28, TLL2, TCEANC2, FCF1, ABCB9, SCAI, ZNF714, SMYD4, PDZD9, MBD5, GPATCH2L, PHC3, ACBD7, CRYBB2P1, CATSPERG,
HAUS3, HINFP, INIP, ALG11, TMEM67, CORIN, ZNF483, USP8, AP4S1, CEP76, SLC25A30, PRR19, ZNF431, C17orf75, STK3, FHIT, MEIOC, ZNF619, CHRNA7, RAB2B, ZNF544, INPP5B, NPHP1, IFT22, UTP11,
GTPBP10, BCO2, QTMAN, AC017081.1, AC017081.3, PEX1, TRAPPC2, SPEF2, TCAM1P, FAM221A, ZNF791, ZNF200, ALG14, DNTTIP2, ZBTB25, SLC27A5, DNAL1, TTC5, ORC4, SMIM8, AC109486.1, EFHC1, REV3L, DENND2C, LRIG2,
UGGT2, MTO1, PAAF1, WDR31, METTL2B, TMEM116, ZNF674, CMSS1, USP49, HYKK, ZNF430, NRDE2, POLR2J3, MMACHC, SMAD2, MTRFR, DNAH12, MED17, SLC2A11, ICA1L, DNAJC28, METTL8, LINC02210, AK9, SYAP1,
FTO, ZNF283, SCAND2P, C12orf76, NEK5, RP11-111M22.2, ZNF250, MOK, PDE12, ARL17B, DDHD1, ATG10, ZNF7, LYRM7, NWD1, AMN1, CCDC90B, ZNF766, CRYZL1, EYS, ACTR3B, ZKSCAN3, ABRAXAS1, CLBA1, GPR157,
AS3MT, ZNF445, GPLD1, EIF4E, SEC14L6, CHST12, TOR1AIP2, ARMC10, PCBD2, NME7, XPNPEP3, ZNF850, YAF2, RNFT2, DEPDC4, ZDHHC24, C2CD3, ZNF396, TUBGCP5, RP5-1000K24.2, MYO15A, ZNF233, CCDC144BP, SLC4A1AP, ZNF19,
ATP8B3, PGBD4, PIGP, ZNF451, HERC4, INO80C, ZNF490, CCDC157, IQUB, FAM227A, EXOG, RPAIN, ZNF724, EFCAB11, RBM28, RP11-455G16.1, AGO3, CNKSR3, NKAP, ZMYM6, DCAF10, DLEU1, RAB33B, ZNG1C, RPLP0P2,
DRC8, DLG2, UBXN2A, ORC6, RP11-114H24.2, CDH7, USP6NL, IRGQ, CCDC148, METTL21A, L2HGDH, CFAP97D1, CDIN1, AC009060.1, ZBTB8A, CFAP70, PCDHA4, ZNF426, SCD5, METTL6, CEP104, WDPCP, SLC35E3, TNFRSF9, KIF3A,
ZNF425, ANKRD62, ARIH1, ZNF891, ZCCHC4, SCART1, ZNF37A, TMEM192, IRAK1BP1, DPY19L1P1, CYSLTR1, ZC3H8, C12orf60, CA5B, CACUL1, USP37, CHRNB4, SGTB, SLC9A7, ATXN3, TBC1D32, LCA5L, RP11-586D19.1, SLC13A4, ZC3H6,
OPA3, RP11-307A17.2, AL023875.1, PROSER3, XRCC2, AF111168.1, ZNF562, POLN, ASB18, ADAM32, ZC3H14, NPFFR1, RP5-1063M23.3, PCDHB11, FAM228B, ZNF37BP, LRCH3, ZNF713, FBXW10, MACROD2, PLA2G2C, RPS6KA5, MTHFD2L, CYP4F8, SHQ1,
MDM4, CSPG4P12, POTEI, C2orf81, ZNF527, HERC2P4, ZSCAN30, ZNF568, PRND, SLFN12L, KIR3DX1, S100PBP, ADCY2, STRC, CCDC144CP, HAP1, ASB3, MORN3, AC016712.1, RP11-308D16.2, TAMM41, SRD5A1, HACE1, LLPH, SHISA9,
ZBTB8B, ZNF554, ZNF26, RP11-58E21.1, PTGR2, RPGRIP1L, WDFY2, CCDC122, PUS7L, CMC2, TMEM212, TMEM68, CCT6B, INTU, OLA1P3, ZNF549, PARP15, CEP44, TPTEP1, YIPF4, ESYT3, ZNF121, ZNF382, YWHAQP5, EFCAB6
